Organism: Mus musculus
Source: miEAA, GO Annotations indirect mature

microRNAs (11):
mmu-miR-124-3p mmu-miR-149-5p mmu-miR-1896 mmu-miR-19b-3p mmu-miR-24-3p mmu-miR-301b-3p mmu-miR-3064-5p mmu-miR-3085-3p mmu-miR-3110-5p mmu-miR-5125 mmu-miR-653-5p

microRNA set: AMP salvage (GO:0044209)
